# Collagen degradation

Organism: Homo sapiens
Source: Harmonizome dataset Reactome Pathways 2014
Set type: pathway

The proteolytic chemical reactions and pathways resulting in the breakdown of collagen in the extracellular matrix, usually carried out by proteases secreted by nearby cells. (Gene Ontology, GO_0030574)

Genes (38):
- COL25A1 (collagen type XXV alpha 1 chain)
- PRSS2 (serine protease 2)
- CTSD (cathepsin D)
- COL9A2 (collagen type IX alpha 2 chain)
- MMP12 (matrix metallopeptidase 12)
- COL17A1 (collagen type XVII alpha 1 chain)
- COL26A1 (collagen type XXVI alpha 1 chain)
- MMP10 (matrix metallopeptidase 10)
- MMP7 (matrix metallopeptidase 7)
- MMP14 (matrix metallopeptidase 14)
- COL23A1 (collagen type XXIII alpha 1 chain)
- FURIN (furin, paired basic amino acid cleaving enzyme)
- MMP20 (matrix metallopeptidase 20)
- COL14A1 (collagen type XIV alpha 1 chain)
- MMP9 (matrix metallopeptidase 9)
- COL19A1 (collagen type XIX alpha 1 chain)
- MMP11 (matrix metallopeptidase 11)
- CTSB (cathepsin B)
- COL13A1 (collagen type XIII alpha 1 chain)
- MMP3 (matrix metallopeptidase 3)
- COL12A1 (collagen type XII alpha 1 chain)
- ADAM10 (ADAM metallopeptidase domain 10)
- COL16A1 (collagen type XVI alpha 1 chain)
- COL9A1 (collagen type IX alpha 1 chain)
- ELANE (elastase, neutrophil expressed)
- COL18A1 (collagen type XVIII alpha 1 chain)
- MMP19 (matrix metallopeptidase 19)
- MMP8 (matrix metallopeptidase 8)
- COL15A1 (collagen type XV alpha 1 chain)
- MMP13 (matrix metallopeptidase 13)
- ADAM17 (ADAM metallopeptidase domain 17)
- CTSK (cathepsin K)
- ADAM9 (ADAM metallopeptidase domain 9)
- MMP15 (matrix metallopeptidase 15)
- MMP2 (matrix metallopeptidase 2)
- CTSL (cathepsin L)
- MMP1 (matrix metallopeptidase 1)
- COL9A3 (collagen type IX alpha 3 chain)

Link: http://www.reactome.org/PathwayBrowser/#/R-HSA-1442490
